Organism: Dictyostelium discoideum
Source: Gene Ontology annotations
Aspect: molecular function
Evidence codes: IBA biological aspect of ancestor; IEA electronic annotation

Genes annotated directly (2):
- DDB_G0291366 (hypothetical protein): enables, IEA; IBA
- prdx5 (hypothetical protein): enables, IEA; IBA

Genes annotated directly: enables, IBA (12):
DDB_G0269256, DDB_G0272280, DDB_G0285273, DDB_G0279973, DDB_G0269270, prdx4, DDB_G0269260, DDB_G0268192, DDB_G0279951, DDB_G0275755, DDB_G0269392, DDB_G0279949

GO term: thioredoxin peroxidase activity
Catalysis of the reaction: [thioredoxin]-dithiol + H2O2 = [thioredoxin]-disulfide + H2O.
Identifier: GO:0008379
Synonyms: thiol peroxidase activity; TPx activity; TrxPx activity
Parent terms: is a thioredoxin-dependent peroxiredoxin activity
